# BALB/CJ mice were exposed to 1500ppm ammonia and lung transcripts measured after 6 h

Organism: Homo sapiens
Source: Enrichr library Enrichr Users Contributed Lists 2020
Set type: gene lists contributed by users
Resource: https://maayanlab.cloud/Enrichr

Genes (89):
PIP5K1A, VSX1, CCL3, SYTL3, NR4A3, BTG1, BCL2L15, SDCBP, IL1R2, CABYR, IL6, GNRH1, CITED4, IFNG, PPP1R1C, RGS1, ZFP36, SPON2, GRPEL1, RRH, SLCO1C1, CRTAM, DUSP2, WFIKKN1, CXCL1,
CSRNP1, NFKBIB, PTPN22, TAOK2, CDKN1A, ADAM30, TMEM247, RASD1, ZBTB38, SKOR1, LPIN1, ARRDC4, UCP1, NFIL3, CCL3L3, NPPB, ATF3, ALDOB, CD69, CXCL3, VIPR2, SDCBP2, RAMP3, ERRFI1, CD80,
HAO1, PLEKHS1, FOXO3, MUC13, SESN1, PPP2CA, KCNE4, TRAPPC13, LHX9, PABPC1L, CXCL2, MAFF, FGG, EID3, LRRC10, CXCL6, NR4A1, APOLD1, GNAL, MALAT1, SPRY4, DOC2B, CCL3L1, HBP1, MMP8,
CXCL5, PRR7, GNA13, CCL18, NNMT, EMILIN3, CHRM1, NANOS2, FOS, DDIT4, TEX35, DIO2, S100A8, CCNT1
